# axon extension (GO:0048675)

Organism: Homo sapiens
Source: miEAA, GO Annotations indirect mature

microRNAs (420):
hsa-let-7b-5p, hsa-miR-1-3p, hsa-miR-100-3p, hsa-miR-101-3p, hsa-miR-103a-3p, hsa-miR-106a-5p, hsa-miR-106b-5p, hsa-miR-10a-5p, hsa-miR-10b-5p, hsa-miR-1178-3p, hsa-miR-1180-3p, hsa-miR-122-5p, hsa-miR-1226-3p, hsa-miR-1233-5p, hsa-miR-1238-5p, hsa-miR-124-3p, hsa-miR-1244, hsa-miR-1262, hsa-miR-1264, hsa-miR-1273h-5p, hsa-miR-1277-5p, hsa-miR-1278, hsa-miR-1283, hsa-miR-1290, hsa-miR-1293,
hsa-miR-1297, hsa-miR-1302, hsa-miR-1304-3p, hsa-miR-130a-5p, hsa-miR-132-3p, hsa-miR-1323, hsa-miR-1343-5p, hsa-miR-139-5p, hsa-miR-141-5p, hsa-miR-142-3p, hsa-miR-142-5p, hsa-miR-144-3p, hsa-miR-146a-3p, hsa-miR-148a-3p, hsa-miR-148b-3p, hsa-miR-149-3p, hsa-miR-150-5p, hsa-miR-151a-3p, hsa-miR-152-3p, hsa-miR-154-3p, hsa-miR-155-5p, hsa-miR-15a-5p, hsa-miR-15b-5p, hsa-miR-16-5p, hsa-miR-17-3p,
hsa-miR-17-5p, hsa-miR-181a-2-3p, hsa-miR-181a-5p, hsa-miR-181b-5p, hsa-miR-181c-5p, hsa-miR-181d-5p, hsa-miR-1827, hsa-miR-183-5p, hsa-miR-185-3p, hsa-miR-185-5p, hsa-miR-186-5p, hsa-miR-1909-3p, hsa-miR-1910-3p, hsa-miR-193b-3p, hsa-miR-194-3p, hsa-miR-195-5p, hsa-miR-19a-3p, hsa-miR-19b-3p, hsa-miR-200c-5p, hsa-miR-204-5p, hsa-miR-20a-5p, hsa-miR-20b-5p, hsa-miR-21-5p, hsa-miR-2115-3p, hsa-miR-2116-3p,
hsa-miR-214-3p, hsa-miR-214-5p, hsa-miR-216a-5p, hsa-miR-217-5p, hsa-miR-218-5p, hsa-miR-219a-2-3p, hsa-miR-22-3p, hsa-miR-222-3p, hsa-miR-224-5p, hsa-miR-23a-3p, hsa-miR-23b-3p, hsa-miR-23c, hsa-miR-24-3p, hsa-miR-2467-3p, hsa-miR-25-3p, hsa-miR-2681-5p, hsa-miR-2682-3p, hsa-miR-26a-5p, hsa-miR-26b-5p, hsa-miR-27a-3p, hsa-miR-27b-3p, hsa-miR-28-5p, hsa-miR-296-3p, hsa-miR-298, hsa-miR-29a-5p,
hsa-miR-301a-5p, hsa-miR-301b-5p, hsa-miR-302a-3p, hsa-miR-302b-3p, hsa-miR-302c-3p, hsa-miR-302c-5p, hsa-miR-302d-3p, hsa-miR-302e, hsa-miR-30a-5p, hsa-miR-30b-3p, hsa-miR-30b-5p, hsa-miR-30c-5p, hsa-miR-30d-5p, hsa-miR-30e-5p, hsa-miR-31-3p, hsa-miR-3117-5p, hsa-miR-3125, hsa-miR-3127-3p, hsa-miR-3127-5p, hsa-miR-3133, hsa-miR-3139, hsa-miR-3143, hsa-miR-3144-5p, hsa-miR-3148, hsa-miR-3151-3p,
hsa-miR-3160-3p, hsa-miR-3185, hsa-miR-3189-5p, hsa-miR-3190-5p, hsa-miR-3191-3p, hsa-miR-3192-5p, hsa-miR-32-5p, hsa-miR-320a-3p, hsa-miR-320b, hsa-miR-320c, hsa-miR-320d, hsa-miR-320e, hsa-miR-323a-5p, hsa-miR-324-3p, hsa-miR-330-3p, hsa-miR-335-5p, hsa-miR-339-5p, hsa-miR-33b-5p, hsa-miR-34a-5p, hsa-miR-34b-3p, hsa-miR-34c-5p, hsa-miR-3609, hsa-miR-361-5p, hsa-miR-3612, hsa-miR-3614-5p,
hsa-miR-3617-5p, hsa-miR-3619-5p, hsa-miR-362-5p, hsa-miR-363-3p, hsa-miR-363-5p, hsa-miR-367-3p, hsa-miR-3674, hsa-miR-3675-5p, hsa-miR-3688-3p, hsa-miR-3689a-3p, hsa-miR-3689b-3p, hsa-miR-3689c, hsa-miR-3691-3p, hsa-miR-370-3p, hsa-miR-371a-5p, hsa-miR-372-3p, hsa-miR-373-3p, hsa-miR-374a-3p, hsa-miR-375-3p, hsa-miR-377-5p, hsa-miR-378a-3p, hsa-miR-380-3p, hsa-miR-383-3p, hsa-miR-3916, hsa-miR-3920,
hsa-miR-3921, hsa-miR-3926, hsa-miR-3943, hsa-miR-411-5p, hsa-miR-421, hsa-miR-423-5p, hsa-miR-425-5p, hsa-miR-4257, hsa-miR-4270, hsa-miR-4282, hsa-miR-4283, hsa-miR-4284, hsa-miR-4298, hsa-miR-4300, hsa-miR-4310, hsa-miR-4421, hsa-miR-4429, hsa-miR-4433a-3p, hsa-miR-4441, hsa-miR-4463, hsa-miR-4465, hsa-miR-4483, hsa-miR-4489, hsa-miR-4499, hsa-miR-4530,
hsa-miR-455-3p, hsa-miR-4641, hsa-miR-4645-3p, hsa-miR-4648, hsa-miR-4652-5p, hsa-miR-4653-5p, hsa-miR-4677-3p, hsa-miR-4679, hsa-miR-4684-5p, hsa-miR-4688, hsa-miR-4695-3p, hsa-miR-4701-3p, hsa-miR-4703-3p, hsa-miR-4709-3p, hsa-miR-4711-3p, hsa-miR-4711-5p, hsa-miR-4713-5p, hsa-miR-4714-3p, hsa-miR-4716-3p, hsa-miR-4719, hsa-miR-4723-5p, hsa-miR-4724-5p, hsa-miR-4728-5p, hsa-miR-4731-3p, hsa-miR-4732-5p,
hsa-miR-4743-5p, hsa-miR-4758-3p, hsa-miR-4760-3p, hsa-miR-4766-5p, hsa-miR-4768-3p, hsa-miR-4769-3p, hsa-miR-4772-3p, hsa-miR-4796-3p, hsa-miR-4801, hsa-miR-484, hsa-miR-485-5p, hsa-miR-487a-3p, hsa-miR-490-3p, hsa-miR-495-3p, hsa-miR-496, hsa-miR-497-3p, hsa-miR-499b-5p, hsa-miR-5003-5p, hsa-miR-500b-5p, hsa-miR-501-5p, hsa-miR-505-5p, hsa-miR-5093, hsa-miR-510-3p, hsa-miR-511-3p, hsa-miR-513a-5p,
hsa-miR-519a-3p, hsa-miR-519b-3p, hsa-miR-519c-3p, hsa-miR-519d-3p, hsa-miR-520a-3p, hsa-miR-520b-3p, hsa-miR-520c-3p, hsa-miR-520d-3p, hsa-miR-520e-3p, hsa-miR-520f-3p, hsa-miR-526b-3p, hsa-miR-532-3p, hsa-miR-541-5p, hsa-miR-544b, hsa-miR-548a-5p, hsa-miR-548ab, hsa-miR-548ad-5p, hsa-miR-548ae-5p, hsa-miR-548ah-5p, hsa-miR-548ak, hsa-miR-548am-5p, hsa-miR-548ap-5p, hsa-miR-548aq-5p, hsa-miR-548ar-5p, hsa-miR-548as-5p,
hsa-miR-548au-5p, hsa-miR-548av-5p, hsa-miR-548ay-5p, hsa-miR-548b-5p, hsa-miR-548bb-5p, hsa-miR-548c-3p, hsa-miR-548c-5p, hsa-miR-548d-5p, hsa-miR-548h-5p, hsa-miR-548i, hsa-miR-548j-5p, hsa-miR-548k, hsa-miR-548l, hsa-miR-548o-5p, hsa-miR-548s, hsa-miR-548w, hsa-miR-548y, hsa-miR-550a-3p, hsa-miR-5580-3p, hsa-miR-5589-5p, hsa-miR-559, hsa-miR-5590-3p, hsa-miR-5590-5p, hsa-miR-5591-5p, hsa-miR-562,
hsa-miR-564, hsa-miR-5688, hsa-miR-5697, hsa-miR-5698, hsa-miR-5699-3p, hsa-miR-5699-5p, hsa-miR-574-5p, hsa-miR-582-5p, hsa-miR-586, hsa-miR-593-3p, hsa-miR-595, hsa-miR-600, hsa-miR-6077, hsa-miR-6086, hsa-miR-6090, hsa-miR-6124, hsa-miR-6132, hsa-miR-615-3p, hsa-miR-626, hsa-miR-634, hsa-miR-636, hsa-miR-640, hsa-miR-641, hsa-miR-6499-3p, hsa-miR-650,
hsa-miR-6500-3p, hsa-miR-6509-3p, hsa-miR-651-5p, hsa-miR-6510-5p, hsa-miR-6511a-5p, hsa-miR-6511b-5p, hsa-miR-6514-3p, hsa-miR-6516-5p, hsa-miR-656-3p, hsa-miR-660-3p, hsa-miR-6716-5p, hsa-miR-6722-3p, hsa-miR-6726-5p, hsa-miR-6732-3p, hsa-miR-6736-3p, hsa-miR-6736-5p, hsa-miR-6741-5p, hsa-miR-6743-5p, hsa-miR-6745, hsa-miR-6754-5p, hsa-miR-6755-3p, hsa-miR-6756-3p, hsa-miR-6756-5p, hsa-miR-6758-5p, hsa-miR-6766-5p,
hsa-miR-6769a-3p, hsa-miR-6769a-5p, hsa-miR-6769b-5p, hsa-miR-6776-5p, hsa-miR-6778-5p, hsa-miR-6779-5p, hsa-miR-6780a-5p, hsa-miR-6781-3p, hsa-miR-6785-5p, hsa-miR-6787-3p, hsa-miR-6794-5p, hsa-miR-6798-3p, hsa-miR-6798-5p, hsa-miR-6799-5p, hsa-miR-6807-3p, hsa-miR-6807-5p, hsa-miR-6810-5p, hsa-miR-6811-3p, hsa-miR-6811-5p, hsa-miR-6814-5p, hsa-miR-6817-5p, hsa-miR-6818-3p, hsa-miR-6818-5p, hsa-miR-6823-5p, hsa-miR-6826-3p,
hsa-miR-6827-5p, hsa-miR-6832-5p, hsa-miR-6836-5p, hsa-miR-6842-5p, hsa-miR-6843-3p, hsa-miR-6847-3p, hsa-miR-6847-5p, hsa-miR-6848-3p, hsa-miR-6849-3p, hsa-miR-6856-5p, hsa-miR-6859-5p, hsa-miR-6867-5p, hsa-miR-6870-5p, hsa-miR-6873-5p, hsa-miR-6876-3p, hsa-miR-6883-5p, hsa-miR-6884-5p, hsa-miR-6890-3p, hsa-miR-6893-3p, hsa-miR-6895-3p, hsa-miR-7-1-3p, hsa-miR-7-2-3p, hsa-miR-7-5p, hsa-miR-708-5p, hsa-miR-7106-5p,
hsa-miR-7111-5p, hsa-miR-7112-3p, hsa-miR-7157-5p, hsa-miR-7162-3p, hsa-miR-760, hsa-miR-761, hsa-miR-7851-3p, hsa-miR-8054, hsa-miR-8064, hsa-miR-8077, hsa-miR-875-3p, hsa-miR-877-3p, hsa-miR-889-3p, hsa-miR-9-5p, hsa-miR-920, hsa-miR-92a-3p, hsa-miR-92b-3p, hsa-miR-93-3p, hsa-miR-93-5p, hsa-miR-939-5p
